GO term: cortical granule exocytosis
Species: Mus musculus
Database: Gene Ontology annotations
Description: The process of secretion by a cell that results in the release of intracellular molecules contained within a cortical granule by fusion of the vesicle with the plasma membrane of a cell. A cortical granule is a specialized secretory vesicle that is released during egg activation that changes the surface of the egg to prevent polyspermy.
Identifier: GO:0060471
Parent terms: is a calcium-ion regulated exocytosis; part of prevention of polyspermy
Aspect: biological process
Evidence codes: IMP mutant phenotype

Genes annotated directly (2):
- Myh9 (myosin, heavy polypeptide 9, non-muscle): involved in, IMP PMID:31118423
- Nlrp5 (NLR family, pyrin domain containing 5): involved in, IMP PMID:31118423
